# PD233462

Organism: Homo sapiens
Source: Probes & Drugs

Targets (4):
- SMN1 (survival of motor neuron 1, telomeric): biochemical pActivity 6.4
- IMPA1 (inositol monophosphatase 1): biochemical pActivity 6.5
- ALDH1A1 (aldehyde dehydrogenase 1 family member A1): biochemical pActivity 5.05
- RORC (RAR related orphan receptor C): biochemical pActivity 5.2
